Organism: Homo sapiens
Source: Enrichr library UK Biobank GWAS v1
Set type: genes mapped to variants associated with a trait
Resource: https://www.ukbiobank.ac.uk/tag/gwas/

Genes (32):
- ANTXR1 (ANTXR cell adhesion molecule 1)
- ATL1 (atlastin GTPase 1)
- C12orf75 (chromosome 12 open reading frame 75)
- C8orf34 (chromosome 8 open reading frame 34)
- CFDP1 (chromatin remodeling protein CFDP1)
- DMRT2 (doublesex and mab-3 related transcription factor 2)
- DUXA (double homeobox A)
- EBF2 (EBF transcription factor 2)
- EIF3E (eukaryotic translation initiation factor 3 subunit E)
- EPDR1 (ependymin related 1)
- ERG (ETS transcription factor ERG)
- FGF16 (fibroblast growth factor 16)
- FGFR2 (fibroblast growth factor receptor 2)
- ISG20 (interferon stimulated exonuclease gene 20)
- KDR (kinase insert domain receptor)
- LAS1L (LAS1 like ribosome biogenesis factor)
- LPIN1 (lipin 1)
- MAFB (MAF bZIP transcription factor B)
- MMP14 (matrix metallopeptidase 14)
- NEDD4 (NEDD4 E3 ubiquitin protein ligase)
- PJA2 (praja ring finger ubiquitin ligase 2)
- PRKAR1B (protein kinase cAMP-dependent type I regulatory subunit beta)
- PXN (paxillin)
- RAB31 (RAB31, member RAS oncogene family)
- SFRP2 (secreted frizzled related protein 2)
- SRGAP2 (SLIT-ROBO Rho GTPase activating protein 2)
- TAB2 (TGF-beta activated kinase 1 (MAP3K7) binding protein 2)
- TMCC2 (transmembrane and coiled-coil domain family 2)
- TMEM177 (transmembrane protein 177)
- WNT2 (Wnt family member 2)
- WNT7B (Wnt family member 7B)
- ZBTB40 (zinc finger and BTB domain containing 40)

Set: Fibroblastic disorders M13 FIBROBLASTIC
